Gene set: PMC8660849-41598 2021 3027 MOESM13 ESM.xlsx-Down EBV excl-Supplementary Table 2 Differentially Expressed Genes In STAD Subtypes
Species: Homo sapiens
Database: Enrichr library Rummagene signatures
Study: PMC8660849
Set type: gene sets mined from supplementary tables of open-access papers
Resource: https://rummagene.com/

Labelled down (746):
ABCA3, ABCD1, ABLIM2, ABTB1, ACAA2, ACHE, ACRBP, ACSS1, ACTRT3, ACVR2A, ADAMTS17, ADAMTS19, ADAMTSL5, ADGRA1, ADGRB2, ADGRG3, ADIPOR2, ADM, ADM2, ADRA2B, ADRA2C, ADSS1, AFG3L2, AGPAT4, AK7,
AKR1C1, AKR1C2, AKR1C3, AKR1C4, AKR1E2, AKR7A2, AKR7A3, AKR7L, ALAS2, ALDH3B1, ALDH8A1, ALS2CL, AMBP, AMN1, ANKAR, ANKRD12, ANKRD16, ANKRD46, ANXA11, APOM, APOOL, AQP12A, AQP12B, ARHGEF10L, ARL4A,
ARMCX3, ARMH4, ART5, ARTN, ARVCF, ARX, ASB13, ATAD3A, ATAD3B, ATAD3C, ATE1, ATG2B, ATOH1, ATP1A3, ATP6V0E1, ATP6V1B1, ATP6V1C2, ATXN3, AZI2, B3GALNT1, B4GALNT1, BAG1, BAHCC1, BBIP1, BBS5,
BCKDHB, BCL2L13, BEGAIN, BEND6, BEND7, BMP8A, BMP8B, BRINP3, BRSK2, BTBD7, BTBD9, C1QTNF1, C2CD4B, CA9, CABP1, CACNA1A, CACNA2D4, CADPS, CALCA, CALN1, CAMK2N1, CAMKK1, CAMKV, CAPN7, CARD14,
CARNS1, CASKIN1, CATSPER3, CATSPERZ, CAV2, CAVIN3, CBARP, CBLN1, CCDC122, CCL15, CCL23, CCND2, CCSER1, CD9, CDADC1, CDCA7L, CDH17, CDK14, CDK2AP2, CDKL1, CDPF1, CDX1, CDX2, CEL, CELF5,
CES4A, CFAP46, CFAP92, CFDP1, CGA, CGREF1, CHST5, CHST6, CIB1, CISD1, CITED1, CLDN3, CLIC5, CLRN3, CMBL, CMTM2, COBL, COL13A1, COL20A1, COL6A1, COQ8A, CPLANE1, CRACR2A, CRIP3, CRY1,
CTXN1, CUTA, CXCR1, CYP2E1, CYP2R1, DACH1, DACT2, DAZAP2, DCBLD2, DCTN6, DDHD2, DDIT4L, DGKE, DGKQ, DHX32, DISP2, DLK1, DLST, DMRT2, DMRT3, DMRTA2, DNAAF11, DNAH7, DNAH9, DNAJA4,
DNHD1, DNM2, DQX1, DSG4, DTD1, DUOX2, DUOXA2, DUSP23, DUSP9, DYM, DYNC1LI2, EAPP, EEF2KMT, EFNA2, EGFL7, ELF5, ELL3, ELOVL5, EMC10, ENDOD1, ENO2, EPHA8, EREG, ERGIC1, ESD,
ESYT1, ESYT3, ETV1, F12, F7, F8A1, F8A2, F8A3, FAIM, FAM131C, FAM167A, FAM78B, FAM86B1, FAM86B2, FAM8A1, FANK1, FBXL16, FBXO2, FBXO24, FBXO25, FBXO44, FCAMR, FER1L6, FFAR2, FGD4,
FGF11, FKBP7, FN3K, FOLR1, FOSL1, FOXD1, FOXL2, FOXO3, FOXP1, FREM1, FTCD, FUOM, FYB2, FYTTD1, FZD1, G0S2, GABPB2, GABRB3, GAL, GALNT11, GALNT14, GALNTL6, GAN, GBE1, GCNT3,
GGACT, GMPR2, GNA14, GNB3, GOLM1, GPC1, GPR63, GPRIN1, GPS2, GPSM1, GRAMD1B, GRAMD2A, GRAMD4, GRID2IP, GRIP2, GRM6, GSTT2, GSTT2B, GUCY2C, GULP1, H2AB1, H2AB2, H2AB3, HACE1, HBA1,
HBA2, HDHD2, HEATR4, HECTD3, HEMK1, HEPACAM2, HEPH, HES5, HINT3, HMGCS2, HMX3, HOXA6, HOXA7, HOXA9, HOXB3, HOXB5, HOXB8, HOXD13, HPCA, HPS1, HSD17B1, HSD17B12, HSD17B13, HTR1D, HTRA2,
HYAL1, HYCC1, HYCC2, HYLS1, IDH2, IGFALS, IL36R, ILDR2, INCA1, INF2, INHA, INPP5F, INPP5K, INSYN2A, INTU, IRAK1BP1, IRS2, IRS4, ISCA1, ISM1, ISM2, ITGA5, JMJD6, KANK4, KBTBD11,
KBTBD4, KBTBD7, KCNE5, KCNH8, KCNJ12, KCNJ18, KCNJ3, KCNK15, KCNK6, KCNK9, KCNS1, KCP, KCTD18, KCTD3, KCTD9, KHDRBS3, KIAA1328, KIAA2013, KIRREL2, KISS1, KIZ, KLF3, KLHL32, KLHL36, KLK1,
KLK10, KLK15, KLKB1, KNDC1, KRT7, LAMA1, LAMTOR4, LAPTM4A, LCMT2, LCN15, LDLRAD1, LDLRAP1, LGALS4, LHFPL4, LMNA, LONRF3, LOXL4, LRATD1, LRP12, LRP4, LRRC34, LRRC73, LRRC8E, LRRFIP2, LTK,
LXN, LY6G5C, LYPD5, LYRM2, LYSMD1, LZIC, LZTFL1, MACROD1, MAF1, MAGED1, MAP4K2, MAP6D1, MAPDA, MAPK14, MAPK8IP2, MASP2, MBD1, MBOAT2, MCOLN3, MED7, MEGF10, METRN, METTL25B, MFAP3L, MFSD6,
MFSD6L, MGAT4A, MIB2, MICAL2, MIMS2, MINDY2, MINDY3, MIPOL1, MMP17, MNT, MPG, MPV17L, MRI1, MSI1, MT1X, MT2A, MTMR7, MTNR1A, MTX3, MUC13, MUC17, MUC2, MUC6, MYLK4, MYO18A,
MYO1D, MYO7B, NAGPA, NALF2, NANOS3, NAXE, NDUFS1, NEBL, NEK7, NEK9, NEUROG3, NFATC1, NKD2, NKX2-1, NKX2-5, NKX2-8, NKX3-1, NMB, NMNAT3, NMU, NOL4, NOS2, NPHP3, NPM2, NPNT,
NPW, NR1I2, NRBP2, NSMCE1, NSMF, NTS, NUAK2, NWD1, NXPE2, OCA2, OGG1, OPN1SW, ORM1, ORM2, OSBP2, OTUB2, OXCT2, OXT, P3H3, PACSIN3, PALS1, PAX4, PAX6, PBDC1, PCBD2,
PCDHA1, PCDHA11, PCDHA2, PCDHA6, PCDHA7, PCDHA8, PCDHA9, PCDHB11, PCDHB12, PCDHB3, PCDHB6, PCDHGA9, PCDHGB1, PDCD6IP, PDE4A, PDHB, PF4, PF4V1, PFKL, PHETA2, PHF10, PHF13, PIGZ, PITX2, PJVK,
PKDREJ, PLEKHG3, PLEKHG5, PLK3, PLOD2, PNLDC1, PNPLA2, PNPLA8, POLK, PPARA, PPIC, PPIE, PPIL6, PPM1J, PPOX, PPP1R1B, PPP1R36, PPP1R3E, PPP2R5A, PPP2R5C, PREPL, PRIMPOL, PRKAB1, PRKRA, PRLR,
PRMT6, PROC, PROM2, PRR18, PRRX2, PRSS21, PRTN3, PSD2, PSD3, PSORS1C2, PTGR3, PTGS2, PTPRN2, PWWP2B, PYROXD1, RAB11FIP5, RAB36, RAB3B, RAB40C, RAB5A, RAD51C, RAG1, RALGAPA1, RAMAC, RAMACL,
RANBP17, RANGRF, RASA3, RASD1, RBL2, RCOR2, REEP3, REG1A, REG1B, RGS14, RHBDL1, RIBC2, RIMKLA, RIPOR1, RIPPLY3, RNASEL, RNF130, ROBO3, RPRD1A, RRAGC, RSPH4A, RSPO4, RUFY3, RXFP1, RXFP4,
S100A13, SACK1E, SACS, SAMTOR, SARM1, SAXO2, SBF2, SCN2A, SCRN3, SDR16C5, SDR42E1, SELENOS, SEMA4B, SERINC2, SETD3, SH2B1, SH2B2, SHD, SLC16A10, SLC16A14, SLC16A2, SLC22A15, SLC22A3, SLC25A16, SLC25A21,
SLC25A37, SLC26A4, SLC2A13, SLC30A2, SLC34A2, SLC35D3, SLC35E2A, SLC35E2B, SLC35F3, SLC36A4, SLC38A1, SLC38A4, SLC44A4, SLC6A20, SLC6A7, SLITRK6, SLN, SMAD4, SNAPC2, SNCAIP, SNX19, SOCS6, SOS2, SOX30, SPATA18,
SPEF2, SPNS2, SPRYD7, SPTB, SPTSSA, SSH3, ST6GALNAC4, STMN3, STRN, STX19, STXBP5, SUCLA2, SULT1C2, SULT4A1, SUMF1, SVOPL, SYBU, SYT12, SYT17, SYT3, SYTL4, TAAR1, TAF7, TAFA2, TANC2,
TBX3, TCTA, TEP1, TEX35, TFF3, TFR2, TH, THBS3, THEM5, TIMM10B, TINAG, TLX2, TMEM117, TMEM129, TMEM150A, TMEM151A, TMEM192, TMEM231, TMEM42, TMEM43, TMEM52, TMEM65, TMIE, TNFRSF10A, TNFRSF10B,
TNFRSF10C, TNFRSF10D, TOMM40L, TOR1AIP2, TOR4A, TP53I13, TP73, TPBG, TPCN1, TRAPPC9, TRIM2, TRIM54, TRIM58, TRIM68, TRMT9B, TTLL2, TXNRD3, UBE2E1, UBXN10, UGT1A10, UGT1A7, UGT1A8, UGT1A9, ULBP1, ULBP2,
ULBP3, UNC93A, UNKL, USF3, USP12, USP53, UTS2R, VNN1, VPS28, VPS37A, VPS37D, VPS45, VWA2, WASL, WFDC2, WIPI1, WNK2, WNK4, WNT10A, WNT11, WNT16, WNT7B, YBX2, ZBTB42, ZBTB5,
ZC2HC1C, ZC3H12B, ZC3H12C, ZKSCAN3, ZKSCAN4, ZMYND11, ZNF248, ZNF267, ZNF280D, ZNF418, ZNF419, ZNF436, ZNF524, ZNF605, ZNF641, ZNF771, ZNF773, ZNF836, ZNF839, ZNF841, ZSCAN30
